Gene set: cx3cr1
Species: Homo sapiens
Database: Harmonizome dataset GeneRIF Biological Term Annotations
Description: chemokine (C-X3-C motif) receptor 1. Fractalkine is a transmembrane protein and chemokine involved in the adhesion and migration of leukocytes. The protein encoded by this gene is a receptor for fractalkine. The encoded protein also is a coreceptor for HIV-1, and some variations in this gene lead to increased susceptibility to HIV-1 infection and rapid progression to AIDS. Four transcript variants encoding two different isoforms have been found for this gene. [provided by RefSeq, Jan 2010] (NCBI Entrez Gene Database, 1524)
Set type: biological term
Association: gene-biological term associations from literature-supported statements describing functions of genes
Measurement: association by literature curation

Genes (39):
- ADIPOQ (adiponectin, C1Q and collagen domain containing)
- C3 (complement C3)
- CCL18 (C-C motif chemokine ligand 18)
- CCL2 (C-C motif chemokine ligand 2)
- CCL26 (C-C motif chemokine ligand 26)
- CCL5 (C-C motif chemokine ligand 5)
- CCR5 (C-C motif chemokine receptor 5)
- CCR6 (C-C motif chemokine receptor 6)
- CCR7 (C-C motif chemokine receptor 7)
- CD14 (CD14 molecule)
- CD200 (CD200 molecule)
- CD36 (CD36 molecule (CD36 blood group))
- CD47 (CD47 molecule)
- CX3CL1 (C-X3-C motif chemokine ligand 1)
- CX3CR1 (C-X3-C motif chemokine receptor 1)
- CXCL1 (C-X-C motif chemokine ligand 1)
- CXCL12 (C-X-C motif chemokine ligand 12)
- CXCR1 (C-X-C motif chemokine receptor 1)
- CXCR4 (C-X-C motif chemokine receptor 4)
- GNAI1 (G protein subunit alpha i1)
- HIF1A (hypoxia inducible factor 1 subunit alpha)
- ICAM1 (intercellular adhesion molecule 1)
- IDH1 (isocitrate dehydrogenase (NADP(+)) 1)
- IL10 (interleukin 10)
- IL15 (interleukin 15)
- IL2 (interleukin 2)
- ITGA4 (integrin subunit alpha 4)
- ITGB1 (integrin subunit beta 1)
- ITGB2 (integrin subunit beta 2)
- NF1 (neurofibromin 1)
- NFATC1 (nuclear factor of activated T cells 1)
- NFATC2 (nuclear factor of activated T cells 2)
- NFKB1 (nuclear factor kappa B subunit 1)
- PTPRC (protein tyrosine phosphatase receptor type C)
- RETN (resistin)
- TLR2 (toll like receptor 2)
- TLR4 (toll like receptor 4)
- TNF (tumor necrosis factor)
- YY1 (YY1 transcription factor)
